Organism: Xenopus tropicalis
Source: Gene Ontology annotations
Aspect: biological process
Evidence codes: IEA electronic annotation

Genes annotated directly (2):
- dera (deoxyribose-phosphate aldolase (putative)): acts upstream of or within, IEA
- nt5m (5',3'-nucleotidase, mitochondrial): acts upstream of or within, IEA

GO term: deoxyribonucleotide catabolic process
The chemical reactions and pathways resulting in the breakdown of a deoxyribonucleotide, a compound consisting of deoxyribonucleoside (a base linked to a deoxyribose sugar) esterified with a phosphate group at either the 3' or 5'-hydroxyl group of the sugar.
Identifier: GO:0009264
Synonyms: deoxyribonucleotide breakdown; deoxyribonucleotide catabolism; deoxyribonucleotide degradation
Parent terms: is a catabolic process; is a deoxyribonucleotide metabolic process
